Organism: Caenorhabditis elegans
Source: WormEnrichr library Gene Interaction Hubs BioGRID 2018
Set type: interaction partners of the named gene

Genes (13):
lin-35, glp-1, let-60, let-756, sos-1, sem-5, daf-2, eaf-1, clk-2, let-23, bar-1, sma-6, egl-15

Gene list: pha-4
